HLA-DPB1 (Homo sapiens): relations recorded in curated interaction databases

HLA-DPB1 interacts with ACSL1 (BioGRID) [PMID 33961781]; AHSG (BioGRID) [PMID 33961781]; ANKRD13A (BioGRID) [PMID 33961781]; ARMC8 (IntAct/BioGRID) [PMID 26186194, 28514442, 33961781]; ATP1A3 (BioGRID) [PMID 33961781]; ATP1B4 (BioGRID) [PMID 26186194]; BRI3BP (BioGRID) [PMID 33961781]; C2CD2 (BioGRID) [PMID 33961781]; CACNA2D2 (BioGRID) [PMID 33961781]; CD74 (IntAct/BioGRID/HPRD) [PMID 16242130, 26186194, 30833792, 33961781]; CEACAM21 (BioGRID) [PMID 26186194]; CHST10 (BioGRID) [PMID 26186194]; CLPSL1 (BioGRID) [PMID 26186194]; CNNM3 (BioGRID) [PMID 33961781]; COPB1 (IntAct/BioGRID) [PMID 21988832]; CTSV (BioGRID) [PMID 26186194]; ECE1 (BioGRID) [PMID 33961781]; ERP29 (IntAct/BioGRID) [PMID 28514442]; EXT2 (IntAct/BioGRID) [PMID 28514442]; FKBP2 (BioGRID) [PMID 33961781]; FSTL1 (BioGRID) [PMID 33961781]; GCNT2 (IntAct/BioGRID) [PMID 26186194, 28514442]; GID4 (BioGRID) [PMID 26186194, 33961781]; GID8 (BioGRID) [PMID 26186194, 33961781]; HECTD3 (BioGRID) [PMID 33961781].
HLA-DPB1 interacts with HFE (BioGRID) [PMID 33961781]; HLA-DPA1 (IntAct/BioGRID/HPRD) [PMID 8649448, 26186194, 28514442, 33961781]; HLA-DQA1 (BioGRID) [PMID 33961781]; HLA-DRB1 (BioGRID) [PMID 33961781]; HLA-E (BioGRID) [PMID 26186194]; HLA-G (BioGRID) [PMID 33961781]; IDE (IntAct/BioGRID) [PMID 28514442, 33961781]; KNG1 (BioGRID) [PMID 26186194]; LGR4 (BioGRID) [PMID 24639526]; LYRM4 (IntAct/BioGRID) [PMID 26186194, 28514442, 33961781]; LZTS2 (BioGRID) [PMID 25416956]; MAEA (BioGRID) [PMID 33961781]; MEOX2 (BioGRID) [PMID 32296183]; MISP (BioGRID) [PMID 33961781]; MKLN1 (IntAct/BioGRID) [PMID 26186194, 28514442, 33961781]; MSH2 (BioGRID) [PMID 33961781]; NFS1 (IntAct/BioGRID) [PMID 26186194, 28514442]; NIPSNAP2 (BioGRID) [PMID 33961781]; NOL11 (BioGRID) [PMID 33961781]; NOMO1 (BioGRID) [PMID 33961781]; NRG1 (IntAct/BioGRID) [PMID 26186194, 28514442]; NUP188 (BioGRID) [PMID 33961781]; OPTN (IntAct) [PMID 32814053]; PGM3 (BioGRID) [PMID 33961781]; PLXNA1 (BioGRID) [PMID 33961781].
HLA-DPB1 interacts with PSG8 (IntAct/BioGRID) [PMID 28514442]; PYCR3 (BioGRID) [PMID 33961781]; RANBP10 (BioGRID) [PMID 26186194, 33961781]; RANBP9 (BioGRID) [PMID 26186194]; RARRES2 (BioGRID) [PMID 33961781]; RMND5A (BioGRID) [PMID 26186194, 33961781]; RNF149 (BioGRID) [PMID 33961781]; ROBO2 (IntAct/BioGRID) [PMID 21900206]; RTN4 (IntAct/BioGRID) [PMID 21900206]; SARAF (BioGRID) [PMID 33961781]; SCNN1A (BioGRID) [PMID 33961781]; SERPINA6 (BioGRID) [PMID 26186194]; SFTPC (BioGRID) [PMID 33961781]; SLC25A4 (BioGRID) [PMID 33961781]; SLC25A6 (BioGRID) [PMID 33961781]; SMPD2 (BioGRID) [PMID 33961781]; SOST (IntAct/BioGRID) [PMID 28514442]; SPCS3 (BioGRID) [PMID 33961781]; SQSTM1 (BioGRID) [PMID 33961781]; SSBP2 (BioGRID) [PMID 33961781]; ST3GAL5 (BioGRID) [PMID 26186194]; STIM2 (BioGRID) [PMID 33961781]; TAPBP (BioGRID) [PMID 33961781]; TBC1D9B (BioGRID) [PMID 33961781]; TCP11L1 (BioGRID) [PMID 33961781].
HLA-DPB1 interacts with TIMMDC1 (BioGRID) [PMID 33961781]; TMEM106B (BioGRID) [PMID 33961781]; TMEM106C (BioGRID) [PMID 33961781]; TMEM131L (BioGRID) [PMID 33961781]; TMEM160 (BioGRID) [PMID 33961781]; TNFSF13B (BioGRID) [PMID 26186194]; TRIP6 (BioGRID) [PMID 25416956]; TUBB8 (BioGRID) [PMID 33961781]; UBR1 (BioGRID) [PMID 33961781]; UBR2 (BioGRID) [PMID 33961781]; VSTM2A (BioGRID) [PMID 26186194]; VWCE (IntAct/BioGRID) [PMID 28514442, 33961781]; WDR26 (BioGRID) [PMID 33961781]; YPEL5 (BioGRID) [PMID 26186194, 33961781]; ZMYND19 (BioGRID) [PMID 33961781]; ZNG1A (BioGRID) [PMID 33961781]; ZZEF1 (BioGRID) [PMID 33961781].